gallbladder disease
Mus musculus, Alliance of Genome Resources disease annotations

A gastrointestinal system disease that is located in the gallbladder.

Identifier: DOID:0060262
Synonyms: gall bladder disease; Gall Bladder Diseases; gallbladder diseases
Parent terms: is a biliary tract disease
Child terms with annotated genes: cholelithiasis (10); opisthorchiasis (2); Gallbladder Neoplasms (43); Gallbladder Disease 1 (3)
Evidence codes: IEA electronic annotation

Associated genes (31):
- Apc (APC, WNT signaling pathway regulator): implicated via orthology, IEA based on APC (Hsa)
- Erbb3 (erb-b2 receptor tyrosine kinase 3): implicated via orthology, IEA based on ERBB3 (Hsa)
- Ercc2 (excision repair cross-complementing rodent repair deficiency, complementation group 2): implicated via orthology, IEA based on ERCC2 (Hsa)
- Fasl (Fas ligand): marker via orthology, IEA based on FASLG (Hsa)
- Fgf2 (fibroblast growth factor 2): marker via orthology, IEA based on FGF2 (Hsa)
- Fscn1 (fascin actin-bundling protein 1): marker via orthology, IEA based on FSCN1 (Hsa)
- Gstp1 (glutathione S-transferase, pi 1): implicated via orthology, IEA based on GSTP1 (Hsa)
- Gstp2 (glutathione S-transferase, pi 2): implicated via orthology, IEA based on GSTP1 (Hsa)
- Gstp3 (glutathione S-transferase pi 3): implicated via orthology, IEA based on GSTP1 (Hsa)
- Hgf (hepatocyte growth factor): implicated via orthology, IEA based on HGF (Hsa)
- Il1b (interleukin 1 beta): implicated via orthology, IEA based on IL1B (Hsa)
- Il4ra (interleukin 4 receptor, alpha): marker via orthology, IEA based on IL4R (Hsa)
- Met (met proto-oncogene, receptor tyrosine kinase): marker via orthology, IEA based on MET (Hsa)
- Mgmt (O-6-methylguanine-DNA methyltransferase): marker via orthology, IEA based on MGMT (Hsa) | implicated via orthology, IEA based on MGMT (Hsa)
- Mmp2 (matrix metallopeptidase 2): marker via orthology, IEA based on MMP2 (Hsa)
- Muc1 (mucin 1, transmembrane): marker via orthology, IEA based on MUC1 (Hsa)
- Muc16 (mucin 16): marker via orthology, IEA based on MUC16 (Hsa)
- Muc2 (mucin 2): marker via orthology, IEA based on MUC2 (Hsa)
- Muc4 (mucin 4): marker via orthology, IEA based on MUC4 (Hsa)
- Muc5ac (mucin 5, subtypes A and C, tracheobronchial/gastric): marker via orthology, IEA based on MUC5AC (Hsa)
- Muc6 (mucin 6, gastric): marker via orthology, IEA based on MUC6 (Hsa)
- Nat1 (N-acetyl transferase 1): implicated via orthology, IEA based on NAT2 (Hsa)
- Nat2 (N-acetyltransferase 2 (arylamine N-acetyltransferase)): implicated via orthology, IEA based on NAT2 (Hsa)
- Nat3 (N-acetyltransferase 3): implicated via orthology, IEA based on NAT2 (Hsa)
- Ncam1 (neural cell adhesion molecule 1): marker via orthology, IEA based on NCAM1 (Hsa)
- Nos2 (nitric oxide synthase 2, inducible): marker via orthology, IEA based on NOS2 (Hsa)
- Ogg1 (8-oxoguanine DNA-glycosylase 1): implicated via orthology, IEA based on OGG1 (Hsa)
- Ptgs2 (prostaglandin-endoperoxide synthase 2): marker via orthology, IEA based on PTGS2 (Hsa) | implicated via orthology, IEA based on PTGS2 (Hsa)
- Runx3 (runt related transcription factor 3): implicated via orthology, IEA based on RUNX3 (Hsa)
- Tgfb1 (transforming growth factor, beta 1): implicated via orthology, IEA based on TGFB1 (Hsa)
- Thbs1 (thrombospondin 1): marker via orthology, IEA based on THBS1 (Hsa)

Further genes annotated to more specific terms (51):
- Abcb4 (ATP-binding cassette, sub-family B member 4)
- Abo (ABO, alpha 1-3-N-acetylgalactosaminyltransferase and alpha 1-3-galactosyltransferase)
- Ace (angiotensin I converting enzyme)
- Actr3 (ARP3 actin-related protein 3)
- Antxr1 (anthrax toxin receptor 1)
- Apob (apolipoprotein B)
- Apoe (apolipoprotein E)
- Axin2 (axin 2)
- Birc3 (baculoviral IAP repeat-containing 3)
- Bub1b (BUB1B, mitotic checkpoint serine/threonine kinase)
- Calr (calreticulin)
- Cckar (cholecystokinin A receptor)
- Ccr5 (C-C motif chemokine receptor 5)
- Cdk1 (cyclin dependent kinase 1)
- Cfl1 (cofilin 1, non-muscle)
- Cftr (CF transmembrane conductance regulator)
- Clptm1l (CLPTM1-like)
- Cyp17a1 (cytochrome P450, family 17, subfamily a, polypeptide 1)
- Cyp1a1 (cytochrome P450, family 1, subfamily a, polypeptide 1)
- Ddr2 (discoidin domain receptor family, member 2)
- Dpyd (dihydropyrimidine dehydrogenase)
- Egf (epidermal growth factor)
- Gli1 (GLI-Kruppel family member GLI1)
- Gpx3 (glutathione peroxidase 3)
- Gstm1 (glutathione S-transferase, mu 1)
- Gstm2 (glutathione S-transferase, mu 2)
- Gstm3 (glutathione S-transferase, mu 3)
- Gstm6 (glutathione S-transferase, mu 6)
- Ifitm1 (interferon induced transmembrane protein 1)
- Il10 (interleukin 10)
- Junb (jun B proto-oncogene, AP-1 transcription factor subunit)
- Keap1 (kelch-like ECH-associated protein 1)
- Lrp1b (low density lipoprotein-related protein 1B)
- Mir155 (microRNA 155)
- Mir192 (microRNA 192)
- Mtus1 (mitochondrial tumor suppressor 1)
- Pla2g2a (phospholipase A2, group IIA (platelets, synovial fluid))
- Pot1a (protection of telomeres 1A)
- Pot1b (protection of telomeres 1B)
- Ptch1 (patched 1)
- Rac1 (Rac family small GTPase 1)
- Rbp4 (retinol binding protein 4, plasma)
- Rictor (RPTOR independent companion of MTOR, complex 2)
- Smad4 (SMAD family member 4)
- Tert (telomerase reverse transcriptase)
- Tgfa (transforming growth factor alpha)
- Tjp1 (tight junction protein 1)
- Tymp (thymidine phosphorylase)
- Ubr5 (ubiquitin protein ligase E3 component n-recognin 5)
- Ugt1a1 (UDP glucuronosyltransferase 1 family, polypeptide A1)
- Xrcc1 (X-ray repair complementing 1)
